Organism: Homo sapiens
Source: Harmonizome dataset CCLE Cell Line Gene CNV Profiles
Set type: cell line
Association: gene-cell line associations by copy number variation of gene across cell lines
Measurement: copy number variation by microarray

High copy number (20):
TEX41, ADORA3, ZDHHC14, CCR7, FAM149A, ETV6, ANKMY1, CDC73, IRF8, EBF1, CATSPER2, LOC643339, KCNQ1, CKMT1A, SWT1, SLIT3, TRMT1L, FAM238C, SYF2, CELP

Low copy number (62):
FAM30A, SULT1A1, MTM1, ZNF595, OPRK1, CALN1, GP6, ZNF718, RASGRP3, NLRP7, SLC1A7, PIK3AP1, EHD4, DNAH11, FAM47A, HEBP1, NXPH1, IRAK2, DYNC2H1, CLCN4, DAPK1, SUPT3H, FRMPD2B, ADAM6, C1QTNF7,
CPEB2, NKX3-2, LINC01096, LINC01097, MIR5091, TAS2R39, CC2D2A, CD38, ZBED11, FGFBP1, FGFBP2, TAPT1, TAPT1-AS1, CPEB2-DT, LINC01085, BOD1L1, PIP, LAP3, MED28, CLRN2, BST1, FBXL5, DCAF16, QDPR, NCAPG,
SCN3B, MIR572, HS3ST1, FAM184B, HSP90AB2P, LINC00226, SOX5, HMGN3, HMGN3-AS1, RAB28, HECW1, ZNF518B

Gene set: 697
Human B cell precursor leukemia; established from the bone marrow of a 12-year-old boy with acute lymphoblastic leukemia (cALL) at relapse in 1979. (BRENDA Tissue and Enzyme Source Ontology, BTO_0001969)
